# Usher syndrome type 2

Organism: Rattus norvegicus
Source: Rat Genome Database disease ontology annotations
Evidence codes: ISO sequence orthology

An Usher syndrome characterized by mild to severe congenital hearing impairment, normal vestibular function and later development of retinitis pigmentosa.

Genes annotated directly (5):
- Adgrv1 (adhesion G protein-coupled receptor V1): ISO from ClinVar PMID:16199547
- Cdh23 (cadherin-related 23): ISO from ClinVar PMID:25741868
- Myo7a (myosin VIIA): ISO from ClinVar PMID:25741868
- Ush1c (USH1 protein network component harmonin): ISO from ClinVar PMID:25741868
- Ush2a (usherin): ISO from ClinVar PMID:10729113; ISO PMID:12112664 | susceptibility, ISO PMID:15025721; ISO PMID:17405132; ISO PMID:18665195; 1 more

Further genes annotated to more specific terms (5):
- Cnksr1 (connector enhancer of kinase suppressor of Ras 1)
- Whrn (whirlin)
- Pdzd7 (PDZ domain containing 7)
- Slc4a7 (solute carrier family 4 member 7)
- Ryr1 (ryanodine receptor 1)

Identifier: DOID:0110827
Synonyms: USH2; Usher Syndrome, Type II
Parent terms: is a Usher syndrome
Child terms with annotated genes: Usher syndrome type 2A (4); Usher syndrome type 2C (4); Usher syndrome type 2D (2); Usher Syndrome Type 2B (3)
